# Translation Of Respiratory Syncytial Virus mRNAs

Organism: Homo sapiens
Source: Enrichr library Reactome Pathways 2024
Set type: genes taking part in a curated pathway
Resource: https://reactome.org/download-data

Genes (12):
- G
- M2-2
- HUMAN RESPIRATORY SYNCYTIAL VIRUS A2
- SH
- F
- M
- OCA2 (OCA2 melanosomal transmembrane protein)
- M2-1
- 1C
- N
- L
- 1B
